Organism: Aspergillus nidulans FGSC A4
Source: Gene Ontology annotations
Aspect: cellular component
Evidence codes: IBA biological aspect of ancestor; IEA electronic annotation

Genes annotated directly (3):
- ANIA_00576 (ubiquitin-binding serine/threonine protein kinase VPS15): part of, IBA
- ANIA_04709: part of, IBA; IEA
- ANIA_10213 (beclin 1): part of, IBA

GO term: phosphatidylinositol 3-kinase complex, class III, type I
A class III phosphatidylinositol 3-kinase complex that is involved in autophagy. In budding yeast, this complex consists of Vps30p, Vps34p, Apg14p and Vps15p.
Identifier: GO:0034271
Synonyms: autophagy-specific phosphatidylinositol 3-kinase (PtdIns3K) complex
Parent terms: is a phosphatidylinositol 3-kinase complex, class III
